Rett Syndrome
Mus musculus, miEAA, miRWalk Diseases mature

microRNAs (4):
- mmu-miR-30a-5p
- mmu-miR-30d-5p
- mmu-miR-381-3p
- mmu-miR-495-3p
